Organism: Pseudomonas aeruginosa PAO1
Source: Gene Ontology annotations
Aspect: biological process
Evidence codes: IEA electronic annotation

Genes annotated directly (1):
- lldP (L-lactate permease): involved in, IEA

GO term: lactate transmembrane transport
The process in which lactate is transported across a membrane. Lactate is 2-hydroxypropanoate, CH3-CHOH-COOH; L(+)-lactate is formed by anaerobic glycolysis in animal tissues, and DL-lactate is found in sour milk, molasses and certain fruit juices.
Identifier: GO:0035873
Synonyms: lactate membrane transport
Parent terms: is a lactate transport; is a carboxylic acid transmembrane transport
